Organism: Homo sapiens
Source: Gene Ontology annotations
Aspect: biological process
Evidence codes: IBA biological aspect of ancestor; IEA electronic annotation; IGI genetic interaction; IMP mutant phenotype; ISS sequence or structural similarity

Genes annotated directly (12):
- ABCD1 (ATP binding cassette subfamily D member 1): involved in, ISS; IEA
- ABCD2 (ATP binding cassette subfamily D member 2): involved in, ISS; IEA
- APP (amyloid beta precursor protein): involved in, IGI with PRNP, PSEN1 (occurs in serotonergic neuron; occurs in axon) PMID:20445063
- ATP1A3 (ATPase Na+/K+ transporting subunit alpha 3): involved in, IGI with APP (occurs in hippocampal neuron) PMID:26224839
- DCTN1 (dynactin subunit 1): involved in, IMP (occurs in ventral root of spinal cord) PMID:18305234; IMP (occurs in spinal cord motor neuron) PMID:18364389
- EPHB2 (EPH receptor B2): involved in, IEA; ISS PMID:11585923
- INS (insulin): involved in, IGI with ComplexPortal:CPX-1134, UniProtKB:P15127 (occurs in hippocampal neuron) PMID:19188609
- INSR (insulin receptor): involved in, ISS (occurs in hippocampal neuron)
- KIFBP (kinesin family binding protein): involved in, IBA
- MAP1A (microtubule associated protein 1A): involved in, ISS (occurs in Purkinje cell; occurs in Purkinje cell layer of cerebellar cortex; occurs in axon initial segment); IEA
- PRNP (prion protein (Kanno blood group)): involved in, ISS (occurs in serotonergic neuron; occurs in axon); IEA
- PSEN1 (presenilin 1): involved in, IGI with PRNP, APP (occurs in serotonergic neuron; occurs in axon) PMID:20445063

Genes annotated directly: involved in, IEA (4):
NMNAT2, NMNAT3, ADCY10, NMNAT1

GO term: neuron projection maintenance
The organization process that preserves a neuron projection in a stable functional or structural state. A neuron projection is a prolongation or process extending from a nerve cell, e.g. an axon or dendrite.
Identifier: GO:1990535
Synonyms: neuron process maintenance; neuron protrusion maintenance; neuronal cell projection maintenance
Parent terms: is a neuron projection organization
